Organism: Homo sapiens
Source: DisGeNET, all sources
Class: Disease or Syndrome

Score 0.3 or more (14):
- POMT1 (protein O-mannosyltransferase 1)
- DAG1 (dystroglycan 1)
- FKTN (fukutin)
- LARGE1 (LARGE xylosyl- and glucuronyltransferase 1)
- RXYLT1 (ribitol xylosyltransferase 1)
- B4GAT1 (beta-1,4-glucuronyltransferase 1)
- GMPPB (GDP-mannose pyrophosphorylase B)
- POMT2 (protein O-mannosyltransferase 2)
- POMGNT1 (protein O-linked mannose N-acetylglucosaminyltransferase 1 (beta 1,2-))
- FKRP (fukutin related protein)
- POMK (protein O-mannose kinase)
- POMGNT2 (protein O-linked mannose N-acetylglucosaminyltransferase 2 (beta 1,4-))
- B3GALNT2 (beta-1,3-N-acetylgalactosaminyltransferase 2)
- CRPPA (CDP-L-ribitol pyrophosphorylase A)

Disease: MUSCULAR DYSTROPHY, LIMB-GIRDLE, TYPE 2K
UMLS: C1836373
